Organism: Candida parapsilosis CDC317
Source: Gene Ontology annotations
Aspect: molecular function
Evidence codes: IEA electronic annotation

Genes annotated directly: enables, IEA (29):
CPAR2_107090, CPAR2_202430, CPAR2_205150, CPAR2_208330, CPAR2_303050, CPAR2_503130, CPAR2_801980, CPAR2_805660, CPAR2_806470, CPAR2_808600, CSE4, DPB4, HAP3, HAP31, HAP5, HFL1, HFL2, HHF1, HHF22, HHT1, HHT2, HHT21, HTA2, HTA3, NCB2,
SPT3, SPT7, TAF19, TAF60

GO term: protein heterodimerization activity
Binding to a nonidentical protein to form a heterodimer.
Identifier: GO:0046982
Parent terms: is a protein dimerization activity
